Organism: Homo sapiens
Source: ChEA3 tissue library, ovary
Content: genes co-expressed with the factor in samples of this tissue

Co-expressed genes (300):
BRD4, CHERP, PKN1, FGFRL1, ADGRL1, RFX1, CASKIN2, ATN1, AKAP8L, PIGQ, MED26, ATP13A1, ULK1, HACL2, RAB40C, PTPN23, MAP1S, CRTC1, ZSWIM4, RASSF10, NCOR2, GIPC1, EFEMP2, RPTOR, CC2D1A,
CHPF, HCFC1, ABHD8, YJU2B, AHDC1, INTS1, DMWD, FAAP100, WDR6, NR2F6, CTD-2105E13.6, ZNF316, LAMA5, TMEM201, TSC2, DCAF15, TMEM175, DENND4B, WFS1, NOTCH3, TRMT61A, ARHGEF17, PKD1P6, FZD2, IDUA,
MEX3A, GAA, SIN3B, GPR137, TTYH3, ASPNAT, ZNF628, CLIP3, PCNX3, CICP14, B4GALNT4, MYO9B, LRPAP1, C1orf159, FBN3, CAPN10, CBX2, SETD1A, LTBP4, COL6A2, COL6A1, INF2, MIB2, GPR153, BCL9L,
RAB11B, LIMS2, WDR24, UPF1, ADCY5, LRP3, NACC1, TBC1D16, CD276, MED16, CLDN3, KCNJ12, AC007192.4, ELOA3P, TNK2, ZNF687, KLHL26, PLXNA1, SKI, MC1R, ANKRD20A11P, SOX12, LLGL1, ZIC1, PACS2,
TBCD, FAM171A2, ZNF513, DVL3, EPHB4, PFKL, POMGNT2, FASN, CEP131, RIPOR3, TCEA2, LRFN3, ZSCAN25, ZNF853, NCDN, RNF26, TMEM86B, EMC10, MYPOP, ABHD16B, LRRTM1, ERF, ISYNA1, SEMA4C, HSPBP1,
PASK, PLEKHG5, TNFRSF1A, PEX10, EFS, PHRF1, BRAT1, PLXNB1, RTEL1-TNFRSF6B, SLC6A8, PKD1P1, DNAJC5, JMJD8, DGKQ, RHBDF1, NTN3, RBM38, NISCH, SLC12A7, SH3GL1, PCGF2, DTX2P1, PRR12, PLXND1, TELO2,
TRMT1, E4F1, BTBD2, MOB2, FAM43A, SRCAP, PIK3R2, DMPK, NEURL4, ABCA2, SLC38A10, SMARCA4, ZBTB12, PTOV1, TYK2, PWWP2B, BRF1, DNAAF5, GTPBP6, PITPNM1, ZNF598, DGKZ, CHTF18, FKBP8, CORO1B,
SNX21, EP400, PALM3, MRI1, MED24, MEGF6, RAI1, SCARF2, LAMB2, CROCC, SIX5, NPRL3, FOXK1, CTBP1, GET4, CDC5L, CIZ1, SETD1B, NT5DC2, CCDC71, KLHL25, IGSF8, JMJD4, SLC27A1, CRIPAK,
AKT1, GJC2, WASH2P, CTD-2192J16.24, VPS51, CLDN5, TNFRSF25, PDZD4, MZF1, RNF44, TNRC18, ZNF358, RBBP8NL, TMC5, ANAPC5, UCK1, CLDN9, TESK1, CTXN1, ZNF142, SYNGAP1, CEP170B, BRME1, EHMT2, CH507-9B2.5,
GLIS2, NFIX, KMT5C, IRF2BPL, ZMIZ1, AMDHD2, TMEM94, VPS9D1, OVOL3, SLC19A1, RBM14, SH3TC1, EPN1, SCAP, ESPN, ZNF703, PAX8, OBSCN, FOXO3B, ARHGAP39, HDAC5, TMEM39B, NELFB, LFNG, KDM4B,
SDK2, SLC35H1, JAG2, GAK, TSPAN32, KIAA2013, WNK2, GMPPB, CFAP410, IRAK1, SCRIB, FAM20C, INPP5E, UBQLN4, FBXW9, DIP2A, KCNT1, KEAP1, MAU2, MCF2L, FBXL19, MICALL2, SPTBN2, P2RY2, CRAMP1,
AGRN, DDX11, PML, NOTCH1, GLI4, DDX41, FURIN, SCRN2, MCM2, KIF1A, CTC1, TMEM259, FSCN2, PRDM15, IKBKG, ENGASE, ARFGAP1, SLC4A2, TRAPPC5, LCNL1, TRAPPC12, ZNF324, IFT140, SLC2A6, OGFOD3

Transcription factor: WIZ (WIZ zinc finger)
